GO term: protein tyrosine phosphatase activator activity
Species: Aspergillus nidulans FGSC A4
Database: Gene Ontology annotations
Description: Binds to and increases the activity of a phosphotyrosine phosphatase, an enzyme which catalyzes of the removal of a phosphate group from a tyrosyl phenolic group of a protein.
Identifier: GO:0008160
Parent terms: is a protein phosphatase activator activity
Aspect: molecular function
Evidence codes: IBA biological aspect of ancestor

Genes annotated directly (2):
- rrd1: enables, IBA
- rrd2: enables, IBA
